Organism: Rattus norvegicus
Source: Gene Ontology annotations
Aspect: molecular function
Evidence codes: IEA electronic annotation; ISO sequence orthology

Genes annotated directly (1):
- Katnb1 (katanin regulatory subunit B1): enables, IEA; ISO

Further genes annotated to more specific terms (12):
- Bag1 (BAG cochaperone 1)
- Bag2 (BAG cochaperone 2)
- Bag3 (BAG cochaperone 3)
- Bag5 (BAG cochaperone 5)
- Grpel1 (GrpE-like 1, mitochondrial)
- Grpel2 (GrpE-like 2, mitochondrial)
- Hspa4 (heat shock protein family A (Hsp70) member 4)
- Hspbp1 (HSPA (Hsp70) binding protein 1)
- Hsph1 (heat shock protein family H (Hsp110) member 1)
- Hyou1 (hypoxia up-regulated 1)
- Pfn1 (profilin 1)
- Sil1 (SIL1 nucleotide exchange factor)

GO term: ATPase regulator activity
Binds to and modulates the activity of an ATP hydrolysis activity.
Identifier: GO:0060590
Synonyms: ATP hydrolysis regulator activity
Parent terms: is a nucleoside-triphosphatase regulator activity
Child terms with annotated genes: adenyl-nucleotide exchange factor activity (12)
